MORICIZINE
Homo sapiens, DSigDB

Evidence: ChEMBL activity

Targets (1):
- CYP3A4 (cytochrome P450 family 3 subfamily A member 4): AC50 5011.87 nM; Potency 5011.9 nM
